Gene set: TG(14:1(9Z)/18:2(9Z,12Z)/22:6(4Z,7Z,10Z,13Z,16Z,19Z))
Species: Homo sapiens
Database: Harmonizome dataset HMDB Metabolites of Enzymes
Link: http://www.hmdb.ca/metabolites/HMDB48090
Set type: metabolite
Association: protein-metabolite associations by manual literature curation
Measurement: association by literature curation

Genes (34):
- MOGAT2 (monoacylglycerol O-acyltransferase 2)
- LIPE (lipase E, hormone sensitive type)
- APOA1 (apolipoprotein A1)
- MTTP (microsomal triglyceride transfer protein)
- CPT1B (carnitine palmitoyltransferase 1B)
- PNLIPRP1 (pancreatic lipase related protein 1)
- MOGAT3 (monoacylglycerol O-acyltransferase 3)
- LIPF (lipase F, gastric type)
- APOC3 (apolipoprotein C3)
- CETP (cholesteryl ester transfer protein)
- MGLL (monoglyceride lipase)
- APOB (apolipoprotein B)
- PNLIP (pancreatic lipase)
- LIPC (lipase C, hepatic type)
- CD36 (CD36 molecule (CD36 blood group))
- APOA5 (apolipoprotein A5)
- CPT2 (carnitine palmitoyltransferase 2)
- DGAT2 (diacylglycerol O-acyltransferase 2)
- P4HB (prolyl 4-hydroxylase subunit beta)
- CPT1A (carnitine palmitoyltransferase 1A)
- LPL (lipoprotein lipase)
- CES1 (carboxylesterase 1)
- CEL (carboxyl ester lipase)
- APOA4 (apolipoprotein A4)
- DGAT1 (diacylglycerol O-acyltransferase 1)
- LIPA (lipase A, lysosomal acid type)
- PNLIPRP2 (pancreatic lipase related protein 2 (gene/pseudogene))
- PNPLA4 (patatin like domain 4, phospholipase and triacylglycerol lipase)
- PNPLA3 (patatin like domain 3, 1-acylglycerol-3-phosphate O-acyltransferase)
- MOGAT1 (monoacylglycerol O-acyltransferase 1)
- APOE (apolipoprotein E)
- SLC27A1 (solute carrier family 27 member 1)
- PLB1 (phospholipase B1)
- LIPG (lipase G, endothelial type)
